SMG7 (Homo sapiens): relations recorded in curated interaction databases

SMG7 interacts with ABTB2 (BioGRID) [PMID 33961781]; AGBL4 (BioGRID) [PMID 33961781, 36674791]; AGO2 (BioGRID) [PMID 29395067]; AGPS (BioGRID) [PMID 34079125]; AKAP1 (BioGRID) [PMID 34079125]; ALG13 (BioGRID) [PMID 29395067]; AMOT (BioGRID) [PMID 34079125]; ANAPC2 (BioGRID) [PMID 34079125]; ANKRD17 (BioGRID) [PMID 29395067]; AP2A1 (BioGRID) [PMID 29395067]; AQP3 (BioGRID) [PMID 33961781]; AQR (BioGRID) [PMID 29395067]; ARID1A (BioGRID) [PMID 29395067]; ARID1B (BioGRID) [PMID 29395067]; ARID3A (BioGRID) [PMID 29395067]; ARNT (BioGRID) [PMID 29395067]; ATG16L1 (BioGRID) [PMID 37689310]; ATXN2 (BioGRID) [PMID 29395067]; BCL9 (BioGRID) [PMID 29395067]; BCOR (BioGRID) [PMID 29395067]; BICD1 (BioGRID) [PMID 28718761]; BRCA1 (BioGRID) [PMID 29395067]; BTRC (BioGRID) [PMID 25900982]; BYSL (BioGRID) [PMID 29395067]; C6orf141 (IntAct/BioGRID) [PMID 28514442, 33961781].
SMG7 interacts with CAPRIN1 (BioGRID) [PMID 29395067]; CCAR1 (BioGRID) [PMID 29395067]; CCDC138 (BioGRID) [PMID 29395067]; CDC16 (IntAct/BioGRID) [PMID 28514442, 33961781]; CDC73 (BioGRID) [PMID 29395067]; CDK11A (BioGRID) [PMID 29395067]; CELF1 (BioGRID) [PMID 29395067]; CENPJ (IntAct/BioGRID) [PMID 26638075]; CEP128 (IntAct/BioGRID) [PMID 26638075]; CEP135 (BioGRID) [PMID 34079125]; CEP152 (IntAct/BioGRID) [PMID 26638075]; CEP44 (IntAct/BioGRID) [PMID 26638075]; CEP85 (BioGRID) [PMID 29395067]; CEP97 (IntAct/BioGRID) [PMID 26638075]; CFAP184 (BioGRID) [PMID 33961781]; CHD5 (BioGRID) [PMID 29395067]; CHD8 (BioGRID) [PMID 29395067]; CLEC16A (BioGRID) [PMID 36538041]; CLP1 (BioGRID) [PMID 29395067]; CLSPN (BioGRID) [PMID 29395067]; CNOT1 (BioGRID) [PMID 29395067]; CNOT2 (BioGRID) [PMID 29395067]; CNOT3 (BioGRID) [PMID 29395067]; CNOT6L (BioGRID) [PMID 29395067]; CNOT7 (BioGRID) [PMID 29395067].
SMG7 interacts with CNOT9 (BioGRID) [PMID 29395067]; COIL (BioGRID) [PMID 29395067]; CPEB1 (IntAct/BioGRID) [PMID 35140242]; CPEB4 (BioGRID) [PMID 29395067]; CPSF6 (BioGRID) [PMID 29395067]; CREBBP (BioGRID) [PMID 29395067]; CRYAA (BioGRID) [PMID 33961781]; CRYL1 (IntAct/BioGRID) [PMID 28514442, 33961781]; CSDE1 (BioGRID) [PMID 29395067]; CSNK2A2 (BioGRID) [PMID 35271311]; CSTF3 (BioGRID) [PMID 29395067]; CTIF (BioGRID) [PMID 29395067]; CWF19L1 (IntAct/BioGRID) [PMID 30021884]; DACH1 (BioGRID) [PMID 29395067]; DAD1 (BioGRID) [PMID 35271311]; DAP3 (BioGRID) [PMID 29395067]; DAZL (BioGRID) [PMID 29395067]; DCAF11 (BioGRID) [PMID 37689310]; DCP1A (BioGRID) [PMID 29395067]; DDOST (BioGRID) [PMID 35271311]; DDX3X (BioGRID) [PMID 29395067]; DDX6 (BioGRID) [PMID 29395067]; DET1 (BioGRID) [PMID 37689310]; DNA2 (IntAct/BioGRID) [PMID 28514442, 33961781]; DOT1L (BioGRID) [PMID 29395067].
SMG7 interacts with DUSP16 (BioGRID) [PMID 33961781]; DYNLRB1 (BioGRID) [PMID 28718761]; E2F6 (BioGRID) [PMID 29395067]; EDC3 (BioGRID) [PMID 29395067]; EEF1AKMT2 (BioGRID) [PMID 33961781]; EGLN3 (BioGRID) [PMID 26972000]; EIF4ENIF1 (BioGRID) [PMID 29395067]; ELAVL1 (BioGRID) [PMID 19322201]; ENTR1 (BioGRID) [PMID 29395067]; ERCC5 (BioGRID) [PMID 29395067]; ESS2 (BioGRID) [PMID 29395067]; FAM120A (BioGRID) [PMID 29395067]; FAM120C (BioGRID) [PMID 29395067]; FAM193A (BioGRID) [PMID 29395067]; FBL (BioGRID) [PMID 34079125]; FBXW11 (BioGRID) [PMID 25515538]; FGFR3 (IntAct/BioGRID) [PMID 16169070]; FMR1 (BioGRID) [PMID 29395067]; FUBP3 (BioGRID) [PMID 29395067]; FXR1 (BioGRID) [PMID 29395067]; FXR2 (BioGRID) [PMID 29395067]; G3BP1 (BioGRID) [PMID 29395067]; GARRE1 (BioGRID) [PMID 29395067]; GCFC2 (BioGRID) [PMID 29395067]; GOLGA1 (BioGRID) [PMID 34079125].
SMG7 interacts with GPATCH8 (BioGRID) [PMID 29395067]; GSE1 (BioGRID) [PMID 29395067]; GSK3A (IntAct/BioGRID) [PMID 30824926]; GSK3B (IntAct/BioGRID) [PMID 30824926]; GUSBP5 (BioGRID) [PMID 33961781]; HBB (BioGRID) [PMID 21145460]; HELZ (BioGRID) [PMID 29395067]; HIVEP1 (BioGRID) [PMID 29395067]; HMG20A (BioGRID) [PMID 29395067]; HNRNPL (BioGRID) [PMID 28611215]; HNRNPUL1 (BioGRID) [PMID 29395067]; HOOK2 (IntAct) [PMID 34882091]; HSPA1A (BioGRID) [PMID 33961781]; HSPA1B (BioGRID) [PMID 33961781]; HSPA7 (BioGRID) [PMID 33961781]; IGF2BP2 (BioGRID) [PMID 29395067]; IPO7 (BioGRID) [PMID 29395067]; IRF2BP2 (BioGRID) [PMID 29395067]; JMJD1C (BioGRID) [PMID 29395067]; KCNK3 (IntAct) [PMID 36012204]; KDM1A (BioGRID) [PMID 29395067]; KDM2B (BioGRID) [PMID 29395067]; KIAA0753 (BioGRID) [PMID 29395067]; KLK15 (IntAct/BioGRID) [PMID 26186194, 28514442, 33961781]; KMT2D (BioGRID) [PMID 29395067].
SMG7 interacts with KRT19 (BioGRID) [PMID 34079125]; KRT8 (BioGRID) [PMID 34079125]; LARP7 (BioGRID) [PMID 29845934]; LATS1 (BioGRID) [PMID 34079125]; LENG8 (BioGRID) [PMID 29395067]; LEO1 (BioGRID) [PMID 29395067]; LRRC25 (BioGRID) [PMID 33961781]; LSM14A (BioGRID) [PMID 29395067]; LZTS2 (BioGRID) [PMID 29395067]; MAML1 (BioGRID) [PMID 29395067]; MDM2 (BioGRID) [PMID 27462439]; MECOM (BioGRID) [PMID 29395067]; MEF2D (BioGRID) [PMID 29395067]; MEX3B (BioGRID) [PMID 29395067]; MIB1 (BioGRID) [PMID 31462741]; MKRN2 (BioGRID) [PMID 29395067]; MLLT10 (BioGRID) [PMID 29395067]; MLLT6 (BioGRID) [PMID 29395067]; MORC4 (BioGRID) [PMID 29395067]; MOV10 (BioGRID) [PMID 29395067]; MRPL11 (BioGRID) [PMID 29395067]; MRPS34 (BioGRID) [PMID 29395067]; MTMR4 (IntAct/BioGRID) [PMID 27880917]; NAA40 (BioGRID) [PMID 33916271]; NACC1 (BioGRID) [PMID 29395067].
SMG7 interacts with NAP1L1 (BioGRID) [PMID 29395067]; NAP1L4 (BioGRID) [PMID 29395067]; NCBP3 (IntAct) [PMID 32960270]; NCOA1 (BioGRID) [PMID 29395067]; NCOA2 (BioGRID) [PMID 29395067]; NCOA3 (BioGRID) [PMID 29395067]; NCOA6 (BioGRID) [PMID 29395067]; NCOR1 (BioGRID) [PMID 29395067]; NCOR2 (BioGRID) [PMID 29395067]; NIN (BioGRID) [PMID 28718761]; NINL (IntAct/BioGRID) [PMID 26638075, 28718761]; NKRF (BioGRID) [PMID 29395067]; NOC4L (BioGRID) [PMID 29395067]; NOP14 (BioGRID) [PMID 29395067]; NPAS1 (IntAct/BioGRID) [PMID 28514442, 33961781]; NUP35 (BioGRID) [PMID 32344865]; OBI1 (BioGRID) [PMID 29395067]; ODF2 (IntAct/BioGRID) [PMID 26638075]; OFD1 (BioGRID) [PMID 29395067]; OST4 (BioGRID) [PMID 35271311]; OTUD4 (BioGRID) [PMID 29395067]; PABPC1 (BioGRID) [PMID 29395067]; PAIP2 (BioGRID) [PMID 29395067]; PARN (BioGRID) [PMID 29395067]; PATL1 (BioGRID) [PMID 29395067].
SMG7 interacts with PAXIP1 (BioGRID) [PMID 29395067]; PCF11 (BioGRID) [PMID 29395067]; PCM1 (IntAct/BioGRID) [PMID 26638075, 34079125]; PFN1 (BioGRID) [PMID 34079125]; PHIP (BioGRID) [PMID 31753913]; PLEKHA4 (BioGRID) [PMID 31091453]; PRKN (BioGRID) [PMID 35509820]; PRMT6 (BioGRID) [PMID 26186194, 33961781]; PRNP (BioGRID) [PMID 36543142]; PRP4K (BioGRID) [PMID 29395067]; PRPH (BioGRID) [PMID 34079125]; PRR12 (BioGRID) [PMID 29395067]; PRRC2A (BioGRID) [PMID 29395067]; PRRC2B (BioGRID) [PMID 29395067]; PSMB4 (BioGRID) [PMID 29395067]; PSMD1 (BioGRID) [PMID 29395067]; PSMD13 (BioGRID) [PMID 29395067]; PSMD7 (BioGRID) [PMID 29395067]; PTCD3 (BioGRID) [PMID 29395067]; PUM1 (BioGRID) [PMID 29395067]; PXN (BioGRID) [PMID 34079125]; QKI (BioGRID) [PMID 33961781]; R3HDM1 (BioGRID) [PMID 29395067]; R3HDM2 (BioGRID) [PMID 29395067]; RAVER1 (BioGRID) [PMID 29395067].
SMG7 interacts with RBM10 (BioGRID) [PMID 29395067]; RBM11 (BioGRID) [PMID 29395067]; RBM12 (BioGRID) [PMID 29395067]; RBM14 (BioGRID) [PMID 29395067]; RBM20 (BioGRID) [PMID 29395067]; RBM33 (BioGRID) [PMID 29395067]; RBM47 (BioGRID) [PMID 29395067]; RBM5 (BioGRID) [PMID 29395067]; RBM6 (BioGRID) [PMID 29395067]; RBM8A (IntAct/BioGRID) [PMID 16452507, 20371770]; RBMS1 (BioGRID) [PMID 29395067]; RC3H1 (BioGRID) [PMID 29395067]; RC3H2 (BioGRID) [PMID 29395067, 30209976]; RCOR3 (BioGRID) [PMID 29395067]; RET (BioGRID) [PMID 26638075, 34079125]; RING1 (BioGRID) [PMID 29395067]; RIPK4 (IntAct/BioGRID) [PMID 26972000]; RNF20 (BioGRID) [PMID 29395067]; RNF214 (BioGRID) [PMID 29395067]; RNF40 (BioGRID) [PMID 29395067]; RNF43 (BioGRID) [PMID 34702444]; RPL31 (BioGRID) [PMID 29395067]; RPN1 (BioGRID) [PMID 35271311]; RPN2 (BioGRID) [PMID 35271311]; RPRD2 (BioGRID) [PMID 29395067].
SMG7 interacts with RRP12 (BioGRID) [PMID 29395067]; SALL1 (BioGRID) [PMID 29395067]; SALL2 (BioGRID) [PMID 29395067]; SAMD4B (BioGRID) [PMID 29395067]; SCAF8 (BioGRID) [PMID 29395067]; SDAD1 (BioGRID) [PMID 29395067]; SEC16A (IntAct/BioGRID) [PMID 26496610, 29395067]; SECISBP2 (BioGRID) [PMID 29395067]; SECISBP2L (BioGRID) [PMID 29395067]; SERBP1 (BioGRID) [PMID 34079125]; SET (BioGRID) [PMID 29395067]; SIRPA (BioGRID) [PMID 19299420]; SIRT1 (BioGRID) [PMID 29395067]; SIX4 (BioGRID) [PMID 29395067]; SLU7 (BioGRID) [PMID 29395067]; SMAP2 (BioGRID) [PMID 29395067]; SMG1 (IntAct/BioGRID) [PMID 16452507, 29395067, 31732746]; SMG5 (BIND/IntAct/BioGRID) [PMID 15721257, 23348841, 29395067]; SMG6 (BioGRID) [PMID 20930030, 29395067]; SNAPC4 (BioGRID) [PMID 33961781]; SPICE1 (IntAct/BioGRID) [PMID 26638075]; SQSTM1 (BioGRID) [PMID 34079125]; SSX2IP (IntAct/BioGRID) [PMID 26638075]; STAT4 (IntAct/BioGRID) [PMID 35140242]; STAU1 (BioGRID) [PMID 29395067, 36232890].
SMG7 interacts with STIL (IntAct/BioGRID) [PMID 26638075, 34079125]; SYNCRIP (BioGRID) [PMID 29395067]; SYNE3 (BioGRID) [PMID 34079125]; SYT2 (BioGRID) [PMID 33961781]; TCF20 (BioGRID) [PMID 29395067]; TDRD3 (BioGRID) [PMID 29395067]; TET1 (BioGRID) [PMID 29395067]; TGM1 (BioGRID) [PMID 33961781]; TJP2 (BioGRID) [PMID 34079125]; TLE1 (BioGRID) [PMID 29395067]; TLE2 (BioGRID) [PMID 37689310]; TLE3 (BioGRID) [PMID 29395067, 37689310]; TLE4 (BioGRID) [PMID 29395067]; TLE5 (BioGRID) [PMID 29395067]; TNRC6A (BioGRID) [PMID 29395067]; TNRC6B (BioGRID) [PMID 29395067]; TNRC6C (BioGRID) [PMID 29395067]; TOMM20 (IntAct/BioGRID) [PMID 29568061]; TOP3B (BioGRID) [PMID 29395067]; TP53 (IntAct/BioGRID) [PMID 22653443, 27462439]; TRIM24 (BioGRID) [PMID 29395067, 35803934]; TRIM25 (BioGRID) [PMID 29117863]; TRIM37 (BioGRID) [PMID 32908313]; TRIM66 (BioGRID) [PMID 31753913]; TRIM71 (BioGRID) [PMID 31732746].
SMG7 interacts with TRPS1 (BioGRID) [PMID 29395067]; TSHZ3 (BioGRID) [PMID 29395067]; TSNAX (IntAct/BioGRID) [PMID 26186194, 28514442, 33961781]; TSR1 (BioGRID) [PMID 29395067]; U2AF1 (BioGRID) [PMID 29395067]; U2AF2 (BioGRID) [PMID 29395067]; UBAP2L (BioGRID) [PMID 29395067]; UBE2O (BioGRID) [PMID 29395067]; UNK (BioGRID) [PMID 29395067]; UPF1 (BIND/IntAct/BioGRID) [PMID 15721257, 16452507, 20371770, 21145460, 23348841, 29395067 and 2 more]; USP39 (BioGRID) [PMID 29395067]; UVSSA (BioGRID) [PMID 29395067]; VASP (BioGRID) [PMID 34079125]; VPS33B (BioGRID) [PMID 29778605]; WRN (BioGRID) [PMID 29395067]; XPO1 (BioGRID) [PMID 26673895]; XRN1 (BioGRID) [PMID 29395067]; XRN2 (BioGRID) [PMID 29395067]; YBX3 (BioGRID) [PMID 29395067]; YEATS2 (BioGRID) [PMID 29395067]; YLPM1 (BioGRID) [PMID 29395067]; YTHDF1 (BioGRID) [PMID 29395067]; YTHDF2 (BioGRID) [PMID 29395067]; YTHDF3 (BioGRID) [PMID 29395067]; ZBTB5 (BioGRID) [PMID 29395067].
SMG7 interacts with ZC3H4 (BioGRID) [PMID 29395067]; ZC3H7A (BioGRID) [PMID 29395067, 30995489]; ZC3HAV1 (BioGRID) [PMID 29395067]; ZDBF2 (BioGRID) [PMID 29395067]; ZFP36 (BioGRID) [PMID 29395067]; ZFP36L1 (IntAct) [PMID 36931259]; ZNF106 (BioGRID) [PMID 29395067]; ZNF217 (BioGRID) [PMID 29395067]; ZNF24 (BioGRID) [PMID 29395067]; ZNF318 (BioGRID) [PMID 29395067]; ZNF608 (BioGRID) [PMID 29395067]; ZNF609 (BioGRID) [PMID 29395067]; ZNF703 (BioGRID) [PMID 29395067]; ZSCAN18 (BioGRID) [PMID 29395067]; ZSWIM8 (BioGRID) [PMID 29395067]; ZYX (BioGRID) [PMID 34079125].